# hereditary pyropoikilocytosis

Organism: Rattus norvegicus
Source: Rat Genome Database disease ontology annotations
Evidence codes: ISO sequence orthology

A hemolytic anemia characterized by microspherocytosis, poikilocytosis, and an unusual thermal sensitivity of red cells that has material basis in mutation in the alpha-spectrin or the beta-spectrin gene.

Genes annotated directly (2):
- Spta1 (spectrin, alpha, erythrocytic 1): ISO from CTD; ISO from OMIM; ISO from ClinVar PMID:15384986
- Sptb (spectrin, beta, erythrocytic): ISO from ClinVar

Identifier: DOID:0061026
Synonyms: HPP
Parent terms: is a autosomal recessive disease; is a hereditary elliptocytosis
